18691415-Table5e
Homo sapiens, Harmonizome dataset GeneSigDB Published Gene Signatures

Study: PMID:18691415
Link: http://genesigdb.org/genesigdb/signaturedetail.jsp?signatureId=18691415-Table5e
Set type: PubMedID
Association: gene-PubMedID associations by PubMedID of publication reporting gene signature
Measurement: association by data aggregation

Genes (183):
ATP6V1G2, YBX3, TRIM5, LAMC3, NACA, PCDHGC3, MYO18B, AHI1, COL1A2, PASK, SPAG9, MAP4K3, ENO1, HARS1, ARMC5, OSBPL1A, RPL7A, ING5, NRG1, BHMT, RPS2, SLC71A3P, UGT2B7, TRAPPC12, GNAS,
BARX2, HIBCH, SDC1, ACTR3B, CRISPLD2, SUMO1, GRIN1, ASH1L, YWHAZ, HIF1AN, PEX1, PAIP1, TBX19, ARMC10, SLC15A2, RAB11FIP3, IFNA17, FLT3, PDHB, ZNF140, TXNIP, MSR1, TFCP2, FUCA1, MLN,
PDE4B, CDC42BPB, TSPAN13, ARHGEF6, ACTR8, ANLN, ETNPPL, ZNF407, REEP6, PLA2G1B, MCM4, RPP40, PSG9, ILF2, LRRFIP1, TCEA1, VAT1, LAIR2, HPS3, EHD4, PIGQ, SLC41A2, HIF1A, PCNT, RTCA,
APOB, PLEKHF2, TP53BP2, EXOC6B, APOBEC1, ABCC1, SCG2, TCP11, ACVR1B, SUMO2, RERE, TBC1D23, ZMAT3, MYF6, GTF2I, ARG1, ACP3, PRKAA2, EIF1AY, SLC22A6, CDS1, METAP2, SAMD4A, OS9, TPST2,
DAB1, NUP43, SNX4, MMAB, TIA1, TEF, CCDC47, TMED2, PTPN2, SLC25A31, ITGB3BP, ANXA5, ADAM30, RPS6KA5, NECTIN4, DNAJC1, JAM3, PPP2R2B, NR4A2, RUNX2, HPCAL4, RARB, NEK1, ADH7, CRAT,
GPNMB, PLD1, RGS6, ISL1, MAGEA10, UBE2D1, PNN, YWHAQ, INTS13, PGK2, RAD54L2, FSCN3, GALR1, SGIP1, CTSL, ENPEP, KIF26A, MYPN, CASP3, FGFR3, CABLES2, PAX3, GATA3, NFATC2IP, TNP1,
ARF4, PLAG1, MYO5A, DCC, HAS2, ZNF432, PDPK1, POLR3G, NR2E3, DYRK3, DYRK1A, ACOX3, PLS3, IER2, DNAH9, LBX1, NUMB, TSPAN3, DHX16, PCBD2, TCEA2, NPAS2, ZNF254, BLK, PAH,
ZNF638, SAP30, CDC7, HGSNAT, TARBP2, INA, LIFR, MATR3
